Gene list: Formation of annular gap junctions
Species: Homo sapiens
Database: Harmonizome dataset Reactome Pathways 2014
Link: http://www.reactome.org/PathwayBrowser/#/R-HSA-196025
Set type: pathway

Genes (9):
- DAB2 (DAB adaptor protein 2)
- CLTA (clathrin light chain A)
- AP2M1 (adaptor related protein complex 2 subunit mu 1)
- CLTC (clathrin heavy chain)
- CLTCL1 (clathrin heavy chain like 1)
- DNM1 (dynamin 1)
- DNM2 (dynamin 2)
- CLTB (clathrin light chain B)
- GJA1 (gap junction protein alpha 1)
